Regulation of Cellular Localization (GO:0060341)
Homo sapiens, Enrichr library GO Biological Process 2026

Set type: genes annotated to a Gene Ontology biological process
Resource: http://www.geneontology.org/

Genes (20):
- ABCA12 (ATP binding cassette subfamily A member 12)
- ADCY5 (adenylate cyclase 5)
- BRSK2 (BR serine/threonine kinase 2)
- CAMK2D (calcium/calmodulin dependent protein kinase II delta)
- CDK16 (cyclin dependent kinase 16)
- FOXA2 (forkhead box A2)
- GPC1 (glypican 1)
- GPC2 (glypican 2)
- GPC3 (glypican 3)
- GPC5 (glypican 5)
- GSN (gelsolin)
- KCNK16 (potassium two pore domain channel subfamily K member 16)
- KIAA1614 (KIAA1614)
- NR1D1 (nuclear receptor subfamily 1 group D member 1)
- NR1H4 (nuclear receptor subfamily 1 group H member 4)
- PARD6A (par-6 family cell polarity regulator alpha)
- PARD6B (par-6 family cell polarity regulator beta)
- PARD6G (par-6 family cell polarity regulator gamma)
- SRI (sorcin)
- STXBP4 (syntaxin binding protein 4)
